Organism: Homo sapiens
Source: miEAA, miRTarBase mature

microRNAs (117):
hsa-miR-3612, hsa-miR-4257, hsa-miR-6771-3p, hsa-miR-1273h-5p, hsa-miR-2467-3p, hsa-miR-519a-3p, hsa-miR-4277, hsa-miR-7160-5p, hsa-miR-19a-3p, hsa-miR-890, hsa-miR-3670, hsa-miR-455-3p, hsa-miR-6889-3p, hsa-miR-20b-5p, hsa-miR-5690, hsa-miR-223-3p, hsa-miR-6864-3p, hsa-miR-558, hsa-miR-4666a-3p, hsa-miR-26b-5p, hsa-miR-3689a-3p, hsa-miR-3689c, hsa-miR-106b-5p, hsa-miR-30b-3p, hsa-miR-520h,
hsa-miR-302f, hsa-miR-6849-3p, hsa-miR-582-5p, hsa-miR-298, hsa-miR-599, hsa-miR-19b-3p, hsa-miR-520g-3p, hsa-miR-335-5p, hsa-miR-3689b-3p, hsa-miR-300, hsa-miR-3973, hsa-miR-6780a-5p, hsa-miR-4649-3p, hsa-miR-508-5p, hsa-miR-4295, hsa-miR-561-3p, hsa-miR-6512-3p, hsa-miR-6788-5p, hsa-miR-106a-5p, hsa-miR-873-3p, hsa-miR-1227-3p, hsa-miR-130a-3p, hsa-miR-203b-3p, hsa-miR-30c-1-3p, hsa-miR-4728-5p,
hsa-miR-20a-5p, hsa-miR-301b-3p, hsa-miR-1972, hsa-let-7e-5p, hsa-miR-6499-3p, hsa-miR-3614-5p, hsa-miR-93-5p, hsa-miR-498-5p, hsa-miR-650, hsa-miR-454-3p, hsa-miR-3666, hsa-miR-3926, hsa-miR-98-3p, hsa-miR-8066, hsa-miR-1910-3p, hsa-miR-4328, hsa-miR-887-5p, hsa-miR-513b-5p, hsa-miR-6516-5p, hsa-miR-7158-3p, hsa-miR-4715-3p, hsa-miR-1827, hsa-miR-4650-5p, hsa-miR-4719, hsa-miR-3190-5p,
hsa-miR-301a-3p, hsa-miR-4786-5p, hsa-let-7f-1-3p, hsa-miR-3160-3p, hsa-miR-485-5p, hsa-miR-548s, hsa-miR-584-3p, hsa-miR-6785-5p, hsa-miR-381-3p, hsa-let-7b-3p, hsa-miR-130b-3p, hsa-miR-7106-5p, hsa-miR-3672, hsa-miR-519d-3p, hsa-miR-665, hsa-miR-6511a-5p, hsa-miR-526b-3p, hsa-miR-219b-3p, hsa-miR-6500-3p, hsa-miR-6883-5p, hsa-miR-519b-3p, hsa-miR-6801-5p, hsa-miR-5093, hsa-let-7a-3p, hsa-miR-3688-3p,
hsa-miR-519c-3p, hsa-miR-3120-3p, hsa-miR-3192-5p, hsa-miR-766-3p, hsa-miR-3667-5p, hsa-miR-6884-5p, hsa-miR-149-3p, hsa-miR-17-5p, hsa-miR-4329, hsa-miR-4487, hsa-miR-6720-5p, hsa-miR-4478, hsa-miR-769-5p, hsa-miR-30c-2-3p, hsa-miR-6779-5p, hsa-miR-3929, hsa-miR-6799-5p

microRNA set: MSMO1
